muramyl dipeptide kinase activity
Bos taurus, Gene Ontology annotations

Catalysis of the reaction: ATP + muramyl dipeptide = ADP + H+ + 6-O-phospho-muramyl dipeptide.

Identifier: GO:0160047
Parent terms: is a kinase activity
Aspect: molecular function
Evidence codes: IEA electronic annotation; ISS sequence or structural similarity

Genes annotated directly (1):
- NAGK (N-acetylglucosamine kinase): enables, ISS; IEA
